Gene set: HP_AMELIA
Species: Homo sapiens
Database: MSigDB 2026.2.Hs, Human Phenotype Ontology
Description: Amelia. Congenital absence (aplasia) of one or more limbs. [https://orcid.org/0009-0006-4530-3154]
Exact source: HP:0009827

Members (6):
- RSPO2 (R-spondin 2)
- CDH11 (cadherin 11)
- TBX5 (T-box transcription factor 5)
- NSDHL (NAD(P) dependent 3-beta-hydroxysteroid dehydrogenase NSDHL)
- TBX4 (T-box transcription factor 4)
- WNT3 (Wnt family member 3)
